Organism: Homo sapiens
Source: Enrichr library ARCHS4 Kinases Coexp
Set type: genes whose expression correlates most with the named gene across public RNA-seq samples
Resource: http://amp.pharm.mssm.edu/archs4

Genes (299):
ABCD1, ABHD17A, ACTN1, ACTN4, ADAM15, AKT1, AKT1S1, ANAPC2, ANKRD52, ANXA11, AP1B1, AP1S1, AP5B1, APH1A, ARAP1, ARFGAP1, ARHGAP27, ARHGEF18, ARHGEF2, ATAD3A, ATP13A1, ATXN2L, ATXN7L3, AXIN1, BAG6,
BAX, BCL9L, BLTP2, BOP1, BTBD2, CALR, CANT1, CAPN1, CAPN15, CAPN2, CAPNS1, CARM1, CDC37, CENPB, CEP170B, CHMP4B, CHTF8, CIC, CIZ1, CLCN7, CLPTM1, CLTB, CLUH, CORO1B, COTL1,
CPSF1, CSK, CSNK1G2, CTDNEP1, CTDSP1, CYBA, DAZAP1, DCAF15, DDX54, DGKZ, DHX38, DIAPH1, DLST, DNAJC5, DNM2, DPP7, DRAP1, DUS1L, DVL1, EEF1D, EFHD2, EHBP1L1, EIF3B, EIF4G1, ELOVL1,
EML3, EPHA2, ERF, ERGIC1, ESRRA, FAM120A, FASTK, FBRS, FBXL19, FBXW5, FGFRL1, FLII, FLNA, FURIN, FZR1, GAK, GALNT2, GANAB, GATAD2A, GCN1, GIPC1, GIT1, GNAI2, GNB2, GRINA,
GRK2, GRK6, HDAC10, HDGF, HNRNPL, HNRNPUL1, HNRNPUL2-BSCL2, HSF1, IMPDH1, INF2, INO80E, INPPL1, INTS1, IRAK1, IRF2BP1, ISY1-RAB43, ITGA3, ITPK1, ITPR3, KDM5C, KHSRP, KIAA2013, KLF13, KLF16, LAMP1,
LASP1, LEMD2, LMF2, LMNA, LMNB2, LRCH4, LRFN4, LRP10, MAFK, MAN2B1, MAP2K2, MAP3K11, MAP7D1, MAPKAPK2, MARK2, MAZ, MBD3, MBOAT7, MED15, MEN1, MGAT1, MGAT4B, MINK1, MOGS, MPRIP,
MSN, MTA2, MVP, MXD4, MYBBP1A, MYH9, MYO1C, MYO9B, NACC1, NADK, NCLN, NCOR2, NDOR1, NDST1, NELFB, NEURL4, NIBAN2, NOP9, NUCB1, OGFR, OSBPL5, P4HB, PACS1, PCNX3, PES1,
PFKL, PGAP6, PIEZO1, PITPNM1, PKM, PKN1, PKP3, PLCB3, PLEC, PLEKHM2, PLXNB2, PNPLA6, POLG, PPP1R12C, PPP1R14B, PPP1R9B, PPP6R1, PRKCSH, PRPF19, PRRC2A, PSMD3, PTBP1, PTGES2, PTPA, PTPN23,
PXN, RAB1B, RAB35, RAB5C, RABL6, RAVER1, RELA, REXO1, RIC8A, RNH1, RNPEP, RNPEPL1, RPS6KA1, RUSF1, SACK1H, SART1, SBF1, SBNO2, SCAF1, SCRIB, SCYL1, SDF4, SEC16A, SEC61A1, SENP3,
SEPTIN9, SF1, SH3BP1, SH3BP5L, SH3GLB2, SLC16A3, SLC27A4, SLC2A4RG, SLC38A10, SLC39A7, SLC4A2, SLC52A2, SMARCD2, SMG5, SNRNP70, SSH3, STAT6, STK11, STRN4, SUN2, SUPT6H, SURF4, SYMPK, SZRD1, TAGLN2,
TAOK2, TAP2, TBC1D2, TBC1D9B, TCIRG1, TFE3, TGFB1, TKT, TLE5, TLN1, TMEM250, TMEM259, TNFRSF12A, TNFRSF1A, TNRC18, TOR4A, TPD52L2, TRAF7, TRIM25, TRIM28, TRIM8, TSC22D4, TSPAN17, TTC7A, TYK2,
U2AF2, UBE2M, UBE2Z, UNC93B1, UPF1, USF2, USP19, USP5, VARS1, VASP, WDR1, WDR81, XAB2, YKT6, ZBTB7B, ZC3H7B, ZDHHC5, ZDHHC7, ZDHHC8, ZNF316, ZNF598, ZNF787, ZNF865, ZYX

Gene set: RPS6KA4 human kinase ARCHS4 coexpression
